ROCK1 (Rho associated coiled-coil containing protein kinase 1)
Homo sapiens, KEA3, The Kinase Library library

Content: substrates predicted from peptide-array kinase motifs

Predicted substrates (878):
KCNH2, ORC1, TRPC3, GPR161, PIGB, ATAD2, LRRC47, HUWE1, HERC1, FOXP1, CEP170, IRAG2, GABRB3, VTN, F11R, CCDC88B, NLGN4X, ZMYM4, RYR2, RGL2, UBR5, ZNF212, SALL3, PLPP7, H2BC7,
TBC1D1, HBP1, JMJD6, WASHC2C, NUP93, PRKDC, UCKL1, PKD1, S1PR1, LYST, RPS3A, TERF2IP, KCNJ1, IRS2, HSPB1, ARHGAP21, CD74, GAS7, SPN, BRAF, PRICKLE1, USP13, PHLDB1, H2BC12L, MSX2,
H2BC15, AKAP9, RBM15B, KNL1, MTUS1, METAP2, PRR36, FRMD4B, PHACTR2, NFATC4, ACAP1, KCNK9, TRIP10, RASGRF2, NOXA1, MYO3A, CABLES1, PPP1R1A, PDE4DIP, LARP4B, ZC3H13, SRGAP1, VASP, EIF2AK2, OSBPL10,
FKBP15, RACGAP1, CDK14, HPS5, LIMK2, SNURF, PITPNB, TRPV1, MARCKS, SCAP, CCPG1, TRA2B, MARK1, MPIG6B, KCTD15, YJU2B, LIMK1, UBR4, MCM9, EPB41L4A, MEX3D, NCAPH, MINK1, NGEF, CREBZF,
H4C14, DUSP7, PPP1R12C, SRSF2, PLK1, DCLRE1A, RPS7, AURKB, MTMR10, KIAA1217, OSBPL3, RBM5, GRN, TGFB1I1, PPP1R10, SUPT16H, IRS1, RPL15, ADGRG7, ARMC1, FGF2, PLEKHG2, NCBP1, CGNL1, HASPIN,
GON4L, KIAA1671, EIF1, H4C1, WRNIP1, MAP3K11, FHIP1B, SP1, IMMT, DAPK3, PITPNM2, BRPF1, ATRX, HIRA, ATL2, LIMCH1, LRRFIP1, GABRB1, GANAB, KRTCAP3, CARD9, NOP56, KIF14, CHERP, ATOSB,
PAK6, ABCB1, KRAS, PPHLN1, TERF1, CUX1, PTPN22, PHETA1, CAMSAP3, MICALL1, CCAR2, PLEKHA3, ILDR1, ALYREF, KLF2, PCGF2, DLG1, NEBL, SLC27A2, TTC39B, FHOD1, PDE1C, OSBPL5, POU2F3, GRIN1,
PDS5B, FLNC, KSR2, OBSCN, MCTP2, ZNF106, MN1, H4C11, SCN7A, MYO1F, DPYSL2, ASPM, SLC4A4, WNK1, DEPTOR, GUCA1B, IRF2BPL, PRKACA, NUCKS1, BOD1L1, RALA, KLF4, AANAT, RSBN1, MPHOSPH8,
ESR1, NUFIP2, NFATC2, PALM2AKAP2, SRSF5, DSN1, KIF4A, SLC1A3, HDAC6, FLNA, APOBEC3G, SYTL1, MIDEAS, PPIP5K2, MYD88, BCL2L11, GATA1, UBE2O, TOR4A, SRSF3, PIANP, STIM1, DRD2, CAAP1, SUN1,
RBSN, ADD2, STAG2, RND3, RARG, WBP1, RNF19A, ERRFI1, CRYBG1, TRPC6, GRIK1, TBC1D30, CENPA, UBA1, CCNYL1, NHS, RAB25, GPBP1, PRKACG, DNTTIP1, RASGRP1, LMO7, TWIST1, MYBBP1A, TESK2,
PYGL, APTX, KAT5, SP100, TBX21, LEMD2, KIF27, RASGRP3, ZNF638, RGS18, PHF6, DAAM2, KIF23, RIPK1, FRY, SLX9, RAPGEF2, MBOAT2, KCNN2, PRICKLE3, DEPDC5, GRK7, KCNAB2, KCNJ13, ZNF337,
LTF, CLDN1, GIPC1, ATF7, SF1, MYO9B, RTN4, HLCS, PRRT3, ARHGAP39, IER2, ARHGAP11A, STK24, PRDM2, PACS1, STIM2, RAB11FIP3, PPP1R8, KMT2D, CDK9, CEP128, FOSL2, CA9, SLC4A1, IGF2R,
ALPK3, H2BC5, MPRIP, DMAP1, BRSK2, TP53BP1, BNIP3, KIF3A, WNK4, CDC27, ALS2, TNIK, GLI2, PPP1R12B, HEPH, CHKB, WDR13, CDK17, C2CD2, RAPGEF6, JADE2, CDC26, RGS3, CAMKK1, MSANTD4,
DENND5B, MAP3K7, ARK2N, H4C9, CDCA2, CRACD, ARHGAP27, RASSF1, BTK, CCDC138, TRPV6, SGO2, CBARP, LARP1, RPTOR, HRH1, SELL, SUN2, CDC25B, WDR62, H4C15, RFX5, RPL34, DOCK2, MAP4K4,
MYH15, KDM5A, KCNAB1, TNNI3, TCF20, GAB2, ZCCHC17, PLIN5, H2BC9, PPP1R1B, DLGAP4, RNF111, CAMK2A, NSMCE4A, PIP5K1C, HMGXB4, CLASP1, SMARCC2, H2BC18, SRSF1, EPS8L2, SUPT6H, MAPKAP1, MATR3, ETV1,
IRAG1, RPS6, SEPTIN1, MAST2, PKD2, RNF223, KATNA1, CNOT12, PNKP, JPH1, CACNG2, PDE12, P3H3, STXBP5, AURKA, NCF1, EDC3, LMNA, GFAP, MYBPC3, CREBBP, PLCG2, DMXL2, DUSP9, AHNAK,
SRRM1, APP, ACTL8, H4C8, NCOR2, DSP, RUVBL2, SKI, TRPC1, PHF2, P2RY2, PLEK, THOC5, BMAL1, WDR81, ALOX5, ARHGEF18, KCNK3, STK11IP, HSD17B11, KAT6A, APC, BAG6, AQP2, NDEL1,
AFAP1L1, BMP2K, ARHGAP9, HELLS, PFKFB2, NCAPD3, CLK3, MLLT3, EI24, RERE, IRS4, GIT2, SORBS2, SSTR5, ILF3, LDB3, KIF2C, CASP9, EMSY, CAPN1, ZC3HAV1, MYO1E, CLK2, SHKBP1, MISP3,
CHAF1B, FOXP3, NF1, RASGRF1, IQGAP2, POU3F2, CDK11A, BAIAP2L2, NCF4, PTPN12, PAK3, PHC2, LYAR, DGAT1, SMARCAD1, HSP90AB1, CYTH2, ZFC3H1, EP400, SOX9, ETHE1, CCNF, H2BC4, WWC3, IQGAP3,
MTF2, PHF20, CCDC86, NADK, H2BC8, LBR, PPP1R1C, CDC25A, STK3, SGIP1, YWHAB, JUP, MARK3, CAPN2, PREP, MBD4, KLC2, H4C12, BNC1, DDX54, NUMA1, AKAP5, RBM8A, H4C3, SAPCD2,
TRA2A, BAHD1, KIF7, NFATC1, PAK1, SETD1A, BRWD3, SHCBP1, CTR9, SNRPA1, DENND4A, ABLIM3, DONSON, CASR, SON, ORC3, BAZ1A, PLEC, KCMF1, SIK1, H2BC21, TACSTD2, C2CD2L, ZC3H11B, FRYL,
SLC8B1, DR1, HK2, PXN, CDC42BPA, HEXIM1, HNRNPU, CDC42EP4, SIK2, GOLGA4, FAM47A, TKFC, GEMIN5, NOPCHAP1, FTSJ3, TRPS1, ALKBH5, CDK13, RASAL3, ILK, GPATCH2, TNFRSF1A, GRID2IP, KMT2A, PHLDB2,
CHN2, CLK1, MTSS1, CDK11B, H4C5, NSD2, EPB41L4B, PAK2, KDM1A, SELENON, UBR1, DLC1, AR, PHACTR4, RBM15, LARP1B, RNF217, ARID4A, MAST3, CTNNB1, STK11, MYOF, DCAF10, INF2, KANK1,
ARID4B, MKI67, ZNF318, LLGL2, SF3B1, GATA2, PTPN14, CFTR, HAUS6, KIF13B, SLC14A2, TBXA2R, MTMR14, CDK12, NEDD9, PYGM, H4C6, GPR15, PREX1, TRIM17, EP300, RPL13, KIF1C, COMMD3-BMI1, SRSF12,
CDKN1B, KIF2A, PRKD3, LDB1, SPIN1, NHSL3, RRAD, MEPCE, ADRB1, PRKD1, GTSE1, FOXP4, PIMREG, EOMES, SBNO1, ZNF687, ZNF562, GABRB2, SRCAP, RASGRP2, ESR2, ASH1L, NELFA, P4HA1, RGCC,
KIF16B, INVS, BRCA1, IFI16, EPS15L1, ARHGEF2, PAK4, CDKN1A, PDE3A, SPEG, MVD, DENND6A, MELK, YWHAG, SPAG9, FOXG1, GAS2L1, IL1A, SIAH1, NDRG2, TTF1, PPM1H, LIPE, ZNF561, CDCA8,
NCOR1, ADRA1D, CASKIN2, ZNF609, BMI1, PCM1, PDE3B, DNPEP, DDX3X, PPP2R5D, LRP6, SLC6A15, RASAL2, CEP170B, CHD8, MAP3K2, DDX23, DMXL1, RBM34, ADRB2, HEATR3, AGAP2, LIN9, TATDN2, FLII,
WASHC2A, PDCD4, GOLGA3, KCNMB4, PRKD2, ARHGEF12, DENND1B, SETD2, HLA-A, SBSPON, SRRM2, ARHGAP22, PLD1, AICDA, FHOD3, PATJ, MAST1, SASH1, PHLPP2, ARHGAP35, SLC18B1, FAM13A, POU2F1, MDC1, WDR4,
SCAF11, ERBB2, PLXDC2, NOP2, BORCS6, NEO1, PRPF38B, ITGB1BP1, NUP133, APOBEC3B, HEXD, PRP4K, CASP3, ANKRD33B, BATF, PPP1R11, LRRFIP2, GRWD1, H2BC10, NES, URI1, VPS50, MCOLN2, LPAR1, ZBTB44,
EIF1B, GPBP1L1, H4C13, CDC42EP1, RAP1A, PABIR2, MLXIPL, GATA3, LRPAP1, EGFR, ZFP91, ORAI1, SENP7, PELI1, SECISBP2L, AKNA, ATR, TP53RK, FBXO41, PDE10A, INTS3, CASKIN1, ADD1, TMEM217, CRACDL,
INCENP, CABLES2, EIF4G1, ARHGEF7, WDR43, SYT6, H2BC12, DGKZ, YWHAZ, IL2RA, POU5F1, AEBP2, MAP2, ARHGEF26, THEMIS2, RARA, RSF1, CDR2L, GRM7, TSPYL2, SAP30L, HSF1, MICAL3, PCF11, PHF14,
PLK3, YTHDC1, ETV5, MAST4, PHF3, SRF, DOT1L, NHERF1, RHBDF2, ARHGAP25, CHORDC1, STAR, GPATCH8, DRD3, EXD2, SACK1E, CCNY, NDE1, BRD1, CTPS1, MYL11, REM2, DENND4C, ATF7-NPFF, H2BC6,
SHTN1, ZNF444, PAWR, RAP1B, SRBD1, H4C2, KCNJ16, SLA2, BDP1, ZNF518A, PRKAG2, RBM12B, EHBP1L1, PPP1R12A, PPFIBP2, MYL9, CDK18, DUOX1, SLC39A7, H4C4, AURKC, RSRC1, ZC3H11A, SRSF10, CIC,
AKAP12, CDCA7, COL16A1, CTDSPL2, MYO7B, POLR1E, TTN, ATXN1, RNF157, CLDN5, CRYBG3, TRPM8, PBRM1, H2BC13, PLXNB1, PKP3, FNIP1, IWS1, CCM2L, MCOLN1, IRF2BP2, ATG16L2, MARK4, ATP1A1, PAK5,
NET1, PRM2, NOLC1, ELF1, GPR174, PHF24, RBM17, CHD1, SCAF1, PRICKLE2, CLK4, TBC1D4, CCDC120, PRKACB, SYNE4, SYMPK, MORC3, PYGO2, H2BC3, MYOM3, RASIP1, H2BC14, PLEKHA6, MLPH, FXYD1,
KDM3B, AKAP17A, MYOD1
